Gene set: Membrane Trafficking(Homo sapiens)
Species: Homo sapiens
Database: Harmonizome dataset WikiPathways Pathways 2014
Set type: pathway

Genes (80):
AP1B1 AP1G1 AP1M1 AP1M2 AP1S1 AP1S2 AP1S3 ARCN1 ARF1 ARFGAP1 ARRB1 BLOC1S1 BLOC1S3 BLOC1S4 BLOC1S6 CHMP2A CHMP2B CHMP3 CHMP4A CHMP4B CHMP4C CHMP5 CHMP6 CHMP7 CLINT1
COPA COPB1 COPB2 COPE COPG1 COPZ1 DNAJC6 DNM2 DTNBP1 FTH1 FTL GBF1 HGS HSPA8 MIR3620 NAPA PREB PUM1 RNF103-CHMP3 RPS27A SAR1B SEC13 SEC23A SEC24A SEC24B
SEC24C SEC24D SEC31A SH3D19 SH3GL2 SNAP23 SNF8 SNORD14C SNORD14D STAM STAM2 STX4 TSG101 TXNDC5 UBA52 UBB UBC VAMP2 VAMP7 VAMP8 VPS25 VPS28 VPS36 VPS37A VPS37B
VPS37C VPS37D VPS4A VPS4B VTA1
